Gene list: negative regulation of protein-containing complex assembly
Species: Homo sapiens
Database: Harmonizome dataset GO Biological Process Annotations 2025
Link: http://amigo.geneontology.org/amigo/term/GO:0031333
Set type: biological process
Association: gene-biological process associations from curated gene annotations
Measurement: association by literature curation

Genes (60):
- ABHD17A (abhydrolase domain containing 17A, depalmitoylase)
- AIDA (axin interactor, dorsalization associated)
- ANKRD27 (ankyrin repeat domain 27)
- CARD8 (caspase recruitment domain family member 8)
- CDC42 (cell division cycle 42)
- CLU (clusterin)
- CPTP (ceramide-1-phosphate transfer protein)
- CRYAB (crystallin alpha B)
- CSNK1A1 (casein kinase 1 alpha 1)
- DACT1 (dishevelled binding antagonist of beta catenin 1)
- DDX3X (DEAD-box helicase 3 X-linked)
- DKK1 (dickkopf Wnt signaling pathway inhibitor 1)
- EP300 (EP300 lysine acetyltransferase)
- FBXL2 (F-box and leucine rich repeat protein 2)
- GBA1 (glucosylceramidase beta 1)
- GSK3B (glycogen synthase kinase 3 beta)
- HDAC6 (histone deacetylase 6)
- HMGB1 (high mobility group box 1)
- HSF1 (heat shock transcription factor 1)
- HSPA5 (heat shock protein family A (Hsp70) member 5)
- HSPA8 (heat shock protein family A (Hsp70) member 8)
- IAPP (islet amyloid polypeptide)
- IFI16 (interferon gamma inducible protein 16)
- IFT54 (intraflagellar transport 54)
- IRGM (immunity related GTPase M)
- ISL1 (ISL LIM homeobox 1)
- JAM3 (junctional adhesion molecule 3)
- KIF14 (kinesin family member 14)
- LAMP2 (lysosome associated membrane protein 2)
- LCMT1 (leucine carboxyl methyltransferase 1)
- MEFV (MEFV innate immunity regulator, pyrin)
- NLRC3 (NLR family CARD domain containing 3)
- NLRP2B (NLR family pyrin domain containing 2B)
- NOP53 (NOP53 ribosome biogenesis factor)
- OGT (O-linked N-acetylglucosamine (GlcNAc) transferase)
- OPRD1 (opioid receptor delta 1)
- PARK7 (Parkinsonism associated deglycase)
- PEX5 (peroxisomal biogenesis factor 5)
- PRKCZ (protein kinase C zeta)
- PRRT2 (proline rich transmembrane protein 2)
- PTGER4 (prostaglandin E receptor 4)
- PYDC1 (pyrin domain containing 1)
- PYDC2 (pyrin domain containing 2)
- PYDC5 (pyrin domain containing 5)
- RIOK3 (RIO kinase 3)
- RNASE3 (ribonuclease A family member 3)
- RPL13A (ribosomal protein L13a)
- SORL1 (sortilin related receptor 1)
- SOST (sclerostin)
- SRC (SRC proto-oncogene, non-receptor tyrosine kinase)
- SVIP (small VCP interacting protein)
- TFIP11 (tuftelin interacting protein 11)
- THRA (thyroid hormone receptor alpha)
- TMC8 (transmembrane channel like 8)
- TREM2 (triggering receptor expressed on myeloid cells 2)
- TRIM11 (tripartite motif containing 11)
- TRIM31 (tripartite motif containing 31)
- ULK1 (unc-51 like autophagy activating kinase 1)
- ZDHHC12 (zDHHC palmitoyltransferase 12)
- ZNF827 (zinc finger protein 827)
